Gene set: TG(18:2(9Z,12Z)/24:0/18:4(6Z,9Z,12Z,15Z))
Species: Homo sapiens
Database: Harmonizome dataset HMDB Metabolites of Enzymes
Link: http://www.hmdb.ca/metabolites/HMDB52495
Set type: metabolite
Association: protein-metabolite associations by manual literature curation
Measurement: association by literature curation

Genes (34):
- APOA1 (apolipoprotein A1)
- APOA4 (apolipoprotein A4)
- APOA5 (apolipoprotein A5)
- APOB (apolipoprotein B)
- APOC3 (apolipoprotein C3)
- APOE (apolipoprotein E)
- CD36 (CD36 molecule (CD36 blood group))
- CEL (carboxyl ester lipase)
- CES1 (carboxylesterase 1)
- CETP (cholesteryl ester transfer protein)
- CPT1A (carnitine palmitoyltransferase 1A)
- CPT1B (carnitine palmitoyltransferase 1B)
- CPT2 (carnitine palmitoyltransferase 2)
- DGAT1 (diacylglycerol O-acyltransferase 1)
- DGAT2 (diacylglycerol O-acyltransferase 2)
- LIPA (lipase A, lysosomal acid type)
- LIPC (lipase C, hepatic type)
- LIPE (lipase E, hormone sensitive type)
- LIPF (lipase F, gastric type)
- LIPG (lipase G, endothelial type)
- LPL (lipoprotein lipase)
- MGLL (monoglyceride lipase)
- MOGAT1 (monoacylglycerol O-acyltransferase 1)
- MOGAT2 (monoacylglycerol O-acyltransferase 2)
- MOGAT3 (monoacylglycerol O-acyltransferase 3)
- MTTP (microsomal triglyceride transfer protein)
- P4HB (prolyl 4-hydroxylase subunit beta)
- PLB1 (phospholipase B1)
- PNLIP (pancreatic lipase)
- PNLIPRP1 (pancreatic lipase related protein 1)
- PNLIPRP2 (pancreatic lipase related protein 2 (gene/pseudogene))
- PNPLA3 (patatin like domain 3, 1-acylglycerol-3-phosphate O-acyltransferase)
- PNPLA4 (patatin like domain 4, phospholipase and triacylglycerol lipase)
- SLC27A1 (solute carrier family 27 member 1)
